Gene class: Elevated expression in Epididymal efferent duct absorptive cells (cell type)
Species: Homo sapiens
Database: Human Protein Atlas

Genes (342):
- CITED4: (cell type enhanced, 264.9 nCPM)
- NAGS: (cell type enhanced, 15.9 nCPM)
- HOXB7: (cell type enhanced, 157.2 nCPM)
- PDK4: (cell type enhanced, 1709.1 nCPM)
- AC009403.2: (cell type enhanced, 5.3 nCPM)
- MT1G: (cell type enhanced, 7259.6 nCPM)
- HOXB4: (cell type enhanced, 1.2 nCPM)
- ANO1: (cell type enhanced, 362.8 nCPM)
- ZCCHC12: (group enriched, 126.3 nCPM)
- NFKBIE (NFKB inhibitor epsilon): (cell type enhanced, 46.0 nCPM)
- CCDC198: (cell type enhanced, 136.9 nCPM)
- EMILIN3: (group enriched, 44.1 nCPM)
- EGR3: (cell type enhanced, 81.7 nCPM)
- HNF1A: (cell type enhanced, 14.2 nCPM)
- DNAJC22: (cell type enhanced, 41.7 nCPM)
- VWA2: (cell type enhanced, 35.4 nCPM)
- ARMCX2: (cell type enhanced, 54.9 nCPM)
- BACC1: (cell type enhanced, 6.5 nCPM)
- HOXD1: (cell type enhanced, 59.1 nCPM)
- GIPC2: (cell type enhanced, 157.1 nCPM)
- NAT2 (N-acetyltransferase 2): (cell type enhanced, 13.2 nCPM)
- RPS25: (cell type enhanced, 3610.7 nCPM)
- RNASEK-C17orf49 (RNASEK-C17orf49 readthrough): (cell type enhanced, 3.6 nCPM)
- HPN: (cell type enhanced, 233.9 nCPM)
- HSD17B8: (cell type enhanced, 60.1 nCPM)
- TGM2: (cell type enhanced, 825.2 nCPM)
- TM4SF18: (cell type enhanced, 26.6 nCPM)
- RNF183: (cell type enhanced, 20.6 nCPM)
- HES4: (cell type enhanced, 415.6 nCPM)
- BHMT: (cell type enhanced, 77.5 nCPM)
- SHISA3: (cell type enhanced, 88.1 nCPM)
- EMX2: (cell type enhanced, 477.4 nCPM)
- BIRC7: (cell type enhanced, 55.6 nCPM)
- HOXA3: (cell type enhanced, 41.7 nCPM)
- HOXA2 (homeobox A2): (cell type enhanced, 15.6 nCPM)
- NXNL2: (cell type enhanced, 78.1 nCPM)
- GLOD5: (cell type enhanced, 21.5 nCPM)
- RND1: (cell type enhanced, 127.4 nCPM)
- CRIP3: (cell type enhanced, 4.8 nCPM)
- CDKN2C (cyclin dependent kinase inhibitor 2C): (cell type enhanced, 138.0 nCPM)
- PLA1A: (cell type enhanced, 91.5 nCPM)
- OTOS: (cell type enriched, 367.3 nCPM)
- SHANK1: (cell type enhanced, 53.4 nCPM)
- PEMT: (cell type enhanced, 375.8 nCPM)
- TMEM176B (transmembrane protein 176B): (cell type enhanced, 513.5 nCPM)
- BEX2: (cell type enhanced, 320.2 nCPM)
- C19orf81: (cell type enhanced, 72.9 nCPM)
- OTOGL: (cell type enhanced, 51.5 nCPM)
- ADCY8: (cell type enhanced, 285.4 nCPM)
- ENSG00000267261: (cell type enhanced, 14.6 nCPM)
- STEAP1B: (cell type enhanced, 545.7 nCPM)
- GAMT (guanidinoacetate N-methyltransferase): (group enriched, 486.9 nCPM)
- CLEC11A: (cell type enhanced, 397.4 nCPM)
- CLDN10 (claudin 10): (cell type enhanced, 191.4 nCPM)
- SYCE1L: (cell type enhanced, 71.0 nCPM)
- MATN1: (cell type enhanced, 11.1 nCPM)
- BEX1: (cell type enhanced, 186.4 nCPM)
- SOX9: (cell type enhanced, 349.0 nCPM)
- RAB11FIP2: (cell type enhanced, 228.5 nCPM)
- AMIGO2: (cell type enhanced, 48.7 nCPM)
- GCHFR: (cell type enhanced, 297.2 nCPM)
- FXYD2: (group enriched, 1010.9 nCPM)
- NAT8B: (cell type enhanced, 67.8 nCPM)
- SIM1: (cell type enhanced, 63.9 nCPM)
- GPR153: (cell type enhanced, 29.4 nCPM)
- VPS37D: (cell type enhanced, 15.4 nCPM)
- HOXA7: (cell type enhanced, 80.5 nCPM)
- LONRF3: (cell type enhanced, 105.3 nCPM)
- IER5L: (cell type enhanced, 106.9 nCPM)
- ACY3: (cell type enhanced, 62.7 nCPM)
- UGT2B7: (cell type enhanced, 618.6 nCPM)
- IFNLR1: (cell type enhanced, 72.6 nCPM)
- MMP7: (cell type enhanced, 686.2 nCPM)
- TRIM55: (cell type enhanced, 77.5 nCPM)
- SLC5A9: (cell type enhanced, 18.3 nCPM)
- KCNK15: (group enriched, 133.2 nCPM)
- KLF10: (cell type enhanced, 355.4 nCPM)
- COMMD3-BMI1: (cell type enhanced, 1.3 nCPM)
- CCND1: (cell type enhanced, 585.6 nCPM)
- NUAK2: (cell type enhanced, 215.4 nCPM)
- RNASET2 (ribonuclease T2): (cell type enhanced, 331.5 nCPM)
- CHMP1B: (cell type enhanced, 2.5 nCPM)
- CYP27B1: (cell type enhanced, 6.4 nCPM)
- NKAIN4: (cell type enhanced, 42.6 nCPM)
- SLC27A2: (cell type enhanced, 83.6 nCPM)
- INSYN1: (cell type enhanced, 9.5 nCPM)
- BEX5: (cell type enhanced, 79.4 nCPM)
- KLHDC7A: (cell type enhanced, 7.2 nCPM)
- HSPE1: (cell type enhanced, 1324.7 nCPM)
- HSD17B14: (cell type enhanced, 149.0 nCPM)
- CCDC146: (cell type enhanced, 594.5 nCPM)
- DUSP23: (cell type enhanced, 249.7 nCPM)
- IFITM1: (cell type enhanced, 358.1 nCPM)
- CAMK2N1: (cell type enhanced, 300.0 nCPM)
- MT1X: (cell type enhanced, 1749.3 nCPM)
- SLC16A11: (cell type enhanced, 22.1 nCPM)
- SELENOK: (cell type enhanced, 756.7 nCPM)
- AR: (cell type enhanced, 211.6 nCPM)
- SLC3A1 (solute carrier family 3 member 1): (cell type enhanced, 95.8 nCPM)
- CTSH: (cell type enhanced, 765.6 nCPM)
- KLK4: (group enriched, 214.0 nCPM)
- PNMA3: (cell type enhanced, 33.0 nCPM)
- ACOT2 (acyl-CoA thioesterase 2): (cell type enhanced, 51.5 nCPM)
- PDZK1: (cell type enhanced, 102.4 nCPM)
- GCSH: (cell type enhanced, 11.6 nCPM)
- CRYZ: (cell type enhanced, 117.6 nCPM)
- ENPP3: (cell type enhanced, 103.8 nCPM)
- DCDC2: (cell type enhanced, 796.2 nCPM)
- LRRTM1: (cell type enhanced, 23.8 nCPM)
- PDZK1IP1: (cell type enhanced, 419.8 nCPM)
- BHLHE41: (cell type enhanced, 193.2 nCPM)
- RASSF4: (cell type enhanced, 164.4 nCPM)
- RASL12: (cell type enhanced, 36.0 nCPM)
- USH1C: (cell type enhanced, 88.7 nCPM)
- HYI: (cell type enhanced, 131.6 nCPM)
- DCAF12L2: (cell type enhanced, 14.9 nCPM)
- EPHX2: (cell type enhanced, 140.1 nCPM)
- IMPDH2: (cell type enhanced, 52.6 nCPM)
- ASRGL1: (cell type enhanced, 668.0 nCPM)
- ABCC11: (cell type enhanced, 34.3 nCPM)
- RNASE4: (cell type enhanced, 87.3 nCPM)
- MZT2B: (cell type enhanced, 990.1 nCPM)
- KIF12: (cell type enhanced, 62.9 nCPM)
- EEF1G: (cell type enhanced, 33.4 nCPM)
- CHRNA4: (cell type enhanced, 24.5 nCPM)
- EPHA7: (cell type enhanced, 231.9 nCPM)
- NME4: (cell type enhanced, 193.6 nCPM)
- GATD3: (cell type enhanced, 28.9 nCPM)
- GPR3: (cell type enhanced, 2.3 nCPM)
- RPL36A: (cell type enhanced, 1777.4 nCPM)
- LARP6: (cell type enhanced, 98.2 nCPM)
- CISH: (cell type enhanced, 46.1 nCPM)
- PNPLA5: (cell type enhanced, 3.8 nCPM)
- DEGS2: (cell type enhanced, 100.9 nCPM)
- SNRPD3: (cell type enhanced, 52.4 nCPM)
- RDH5: (cell type enhanced, 7.7 nCPM)
- SLC30A2: (cell type enhanced, 23.4 nCPM)
- CXCL3 (C-X-C motif chemokine ligand 3): (cell type enhanced, 467.9 nCPM)
- NMB: (cell type enhanced, 60.5 nCPM)
- MT1M: (cell type enhanced, 585.9 nCPM)
- CLDN2: (cell type enriched, 351.7 nCPM)
- ZNF541: (cell type enhanced, 42.4 nCPM)
- SP5: (cell type enhanced, 4.7 nCPM)
- SCRN2: (cell type enhanced, 80.3 nCPM)
- SERPINE2: (cell type enhanced, 252.0 nCPM)
- SHH: (cell type enhanced, 21.4 nCPM)
- ROBO3: (cell type enhanced, 40.1 nCPM)
- TRAV30: (cell type enhanced, 1.1 nCPM)
- SLC47A1: (cell type enhanced, 168.3 nCPM)
- IL32: (cell type enhanced, 419.5 nCPM)
- EEF1A1: (cell type enhanced, 4827.8 nCPM)
- TBC1D3D: (group enriched, 1.0 nCPM)
- DNPH1: (cell type enhanced, 371.1 nCPM)
- BDH2: (cell type enhanced, 77.9 nCPM)
- MUTYH: (cell type enhanced, 6.4 nCPM)
- TMEM256 (transmembrane protein 256): (cell type enhanced, 256.5 nCPM)
- PRR15: (cell type enhanced, 63.3 nCPM)
- RGN: (cell type enhanced, 151.0 nCPM)
- PCK2: (cell type enhanced, 8.3 nCPM)
- HSPH1 (heat shock protein family H (Hsp110) member 1): (cell type enhanced, 694.2 nCPM)
- SLC6A20: (cell type enhanced, 41.0 nCPM)
- GADD45A: (cell type enhanced, 958.4 nCPM)
- PCP4: (cell type enhanced, 455.1 nCPM)
- NAT8: (cell type enhanced, 200.4 nCPM)
- HGFAC: (cell type enhanced, 22.5 nCPM)
- TBX2 (T-box transcription factor 2): (cell type enhanced, 166.2 nCPM)
- LBX2: (cell type enhanced, 5.4 nCPM)
- HES1: (cell type enhanced, 1040.7 nCPM)
- ATAD3C: (cell type enhanced, 32.7 nCPM)
- MSRB1: (cell type enhanced, 200.7 nCPM)
- KCNK17: (cell type enhanced, 10.3 nCPM)
- HOXD3 (homeobox D3): (cell type enhanced, 97.1 nCPM)
- RPL31: (cell type enhanced, 5581.3 nCPM)
- CCL2: (cell type enhanced, 1702.4 nCPM)
- OOEP: (cell type enhanced, 714.2 nCPM)
- FGF19: (group enriched, 8.6 nCPM)
- RPL26: (cell type enhanced, 6124.0 nCPM)
- PNMA6A: (cell type enhanced, 24.5 nCPM)
- CXCL14: (cell type enhanced, 2855.6 nCPM)
- SLC30A1: (cell type enhanced, 76.9 nCPM)
- MBLAC1 (metallo-beta-lactamase domain containing 1): (cell type enhanced, 12.6 nCPM)
- RASGRF1: (cell type enhanced, 34.3 nCPM)
- SDSL (serine dehydratase like): (cell type enhanced, 43.5 nCPM)
- ADRA2A: (cell type enhanced, 24.1 nCPM)
- ST13: (cell type enhanced, 932.4 nCPM)
- CFI: (cell type enhanced, 12.7 nCPM)
- PCDH10: (cell type enhanced, 131.8 nCPM)
- AMN: (cell type enhanced, 400.2 nCPM)
- ESR1: (cell type enhanced, 946.8 nCPM)
- DCAF12L1: (cell type enhanced, 16.3 nCPM)
- PCBD1: (cell type enhanced, 416.2 nCPM)
- TMEM100: (cell type enhanced, 46.6 nCPM)
- HLA-A: (cell type enhanced, 304.0 nCPM)
- CST3 (cystatin C): (cell type enhanced, 7351.5 nCPM)
- EDN1: (cell type enhanced, 211.6 nCPM)
- MASP1 (MBL associated serine protease 1): (cell type enhanced, 28.1 nCPM)
- ADM2 (adrenomedullin 2): (cell type enhanced, 19.9 nCPM)
- GAL3ST3: (cell type enhanced, 6.3 nCPM)
- HOXB2: (cell type enhanced, 132.5 nCPM)
- VDR: (cell type enhanced, 117.5 nCPM)
- SCGB1D4: (cell type enhanced, 809.1 nCPM)
- SLC6A2 (solute carrier family 6 member 2): (cell type enhanced, 50.6 nCPM)
- SBSPON (somatomedin B and thrombospondin type 1 domain containing): (cell type enhanced, 71.5 nCPM)
- NR1D1: (cell type enhanced, 146.4 nCPM)
- SELENOH: (cell type enhanced, 131.4 nCPM)
- G0S2: (cell type enhanced, 680.6 nCPM)
- HOXB6 (homeobox B6): (cell type enhanced, 4.1 nCPM)
- SPX: (cell type enhanced, 93.1 nCPM)
- HOXB9: (group enriched, 9.3 nCPM)
- RASL10B: (cell type enhanced, 9.5 nCPM)
- BAMBI: (cell type enhanced, 107.9 nCPM)
- SPINK13: (group enriched, 224.4 nCPM)
- GABARAP: (cell type enhanced, 205.6 nCPM)
- IHH: (cell type enhanced, 37.0 nCPM)
- GFRA2: (cell type enhanced, 71.2 nCPM)
- SALL1: (cell type enhanced, 31.2 nCPM)
- QPRT: (cell type enhanced, 217.2 nCPM)
- FSTL4: (cell type enhanced, 195.7 nCPM)
- CLCF1: (cell type enhanced, 56.9 nCPM)
- CX3CL1: (cell type enhanced, 62.6 nCPM)
- RAMP1: (cell type enhanced, 407.1 nCPM)
- TMT1B: (cell type enhanced, 86.2 nCPM)
- NDUFA13: (cell type enhanced, 274.2 nCPM)
- GGACT: (cell type enhanced, 22.9 nCPM)
- NOSTRIN: (cell type enhanced, 58.6 nCPM)
- GMNC: (cell type enhanced, 28.5 nCPM)
- SYNE4: (cell type enhanced, 45.4 nCPM)
- TNFRSF12A: (cell type enhanced, 396.6 nCPM)
- CXCL2: (cell type enhanced, 3570.9 nCPM)
- TUNAR: (cell type enhanced, 12.5 nCPM)
- GNAO1: (cell type enhanced, 184.8 nCPM)
- TNFSF9: (cell type enhanced, 21.7 nCPM)
- BEND5: (cell type enhanced, 24.6 nCPM)
- SMIM24 (small integral membrane protein 24): (group enriched, 1015.5 nCPM)
- KLF6: (cell type enhanced, 2778.8 nCPM)
- AGMAT: (cell type enhanced, 26.2 nCPM)
- MT1F: (cell type enhanced, 1681.2 nCPM)
- MT1E: (cell type enhanced, 3075.1 nCPM)
- HOXA5 (homeobox A5): (cell type enhanced, 2.5 nCPM)
- CIART: (cell type enhanced, 23.8 nCPM)
- WNT16 (Wnt family member 16): (cell type enhanced, 3.5 nCPM)
- CLRN3: (cell type enhanced, 62.0 nCPM)
- CXCL8: (cell type enhanced, 2558.5 nCPM)
- SSR3: (cell type enhanced, 697.1 nCPM)
- ZFP36L1: (cell type enhanced, 1949.5 nCPM)
- GJB1: (cell type enhanced, 60.0 nCPM)
- DCXR: (cell type enhanced, 673.8 nCPM)
- NKAIN1: (cell type enhanced, 29.3 nCPM)
- KCNC3: (cell type enhanced, 52.4 nCPM)
- HSPB1: (cell type enhanced, 4667.1 nCPM)
- EN2: (cell type enhanced, 23.7 nCPM)
- NSG1: (cell type enhanced, 200.4 nCPM)
- PITX2: (cell type enhanced, 37.3 nCPM)
- PTRH1: (cell type enhanced, 106.1 nCPM)
- DHPS: (cell type enhanced, 19.2 nCPM)
- CRB3: (cell type enhanced, 103.1 nCPM)
- HOXB8: (group enriched, 7.1 nCPM)
- RPS4Y1: (cell type enhanced, 1345.2 nCPM)
- BHMT2: (cell type enhanced, 162.6 nCPM)
- CCN1: (cell type enhanced, 882.6 nCPM)
- HOXC8: (cell type enhanced, 2.0 nCPM)
- RIMS4: (cell type enhanced, 22.9 nCPM)
- MRPL53 (mitochondrial ribosomal protein L53): (cell type enhanced, 21.0 nCPM)
- HOXD8: (cell type enhanced, 52.8 nCPM)
- DAB2: (cell type enhanced, 453.0 nCPM)
- ARL6IP4 (ARF like GTPase 6 interacting protein 4): (cell type enhanced, 75.4 nCPM)
- DNAJB1: (cell type enhanced, 1640.6 nCPM)
- SLC5A3: (cell type enhanced, 4.4 nCPM)
- IFITM3 (interferon induced transmembrane protein 3): (cell type enhanced, 1851.4 nCPM)
- C2orf15: (cell type enhanced, 1.5 nCPM)
- CPNE6: (cell type enhanced, 37.5 nCPM)
- CHRNA2: (group enriched, 19.6 nCPM)
- MICOS10: (cell type enhanced, 222.0 nCPM)
- ENSG00000259784: (cell type enhanced, 4.2 nCPM)
- PTGDS: (cell type enhanced, 4753.9 nCPM)
- CTXND1 (cortexin domain containing 1): (cell type enhanced, 62.1 nCPM)
- MT1H (metallothionein 1H): (cell type enhanced, 1325.4 nCPM)
- MFSD2A (MFSD2 lysolipid transporter A, lysophospholipid): (cell type enhanced, 262.4 nCPM)
- MZT2A: (cell type enhanced, 596.6 nCPM)
- DNAJB9: (cell type enhanced, 317.7 nCPM)
- CA12: (cell type enhanced, 368.7 nCPM)
- ADGRG2: (cell type enhanced, 887.7 nCPM)
- CALML4: (cell type enhanced, 11.5 nCPM)
- RPS26: (cell type enhanced, 2794.7 nCPM)
- CD22: (cell type enhanced, 99.6 nCPM)
- ARSL: (cell type enhanced, 110.3 nCPM)
- AIRE: (cell type enhanced, 1.2 nCPM)
- CRYAB: (cell type enhanced, 3658.9 nCPM)
- PBLD: (cell type enhanced, 127.6 nCPM)
- AMER1: (cell type enhanced, 8.5 nCPM)
- RPS10: (cell type enhanced, 2625.2 nCPM)
- SLC51B: (group enriched, 241.3 nCPM)
- LURAP1L: (cell type enhanced, 337.2 nCPM)
- SMTNL2: (cell type enhanced, 23.3 nCPM)
- RAB17: (cell type enhanced, 107.6 nCPM)
- RPS17: (cell type enhanced, 2148.7 nCPM)
- SERPINA1: (cell type enhanced, 2184.0 nCPM)
- TPBGL: (group enriched, 4.2 nCPM)
- MTFP1: (cell type enhanced, 35.7 nCPM)
- MT3: (cell type enhanced, 92.9 nCPM)
- TUBB4A (tubulin beta 4A class IVa): (cell type enhanced, 20.3 nCPM)
- OCIAD2: (cell type enhanced, 616.6 nCPM)
- MT2A: (cell type enhanced, 7109.8 nCPM)
- LRRC19: (cell type enhanced, 20.4 nCPM)
- OLFML2A: (cell type enhanced, 22.3 nCPM)
- HSP90AA1: (cell type enhanced, 6812.2 nCPM)
- ATF3: (cell type enhanced, 1270.5 nCPM)
- ARL6IP1: (cell type enhanced, 261.2 nCPM)
- EIF4EBP3 (eukaryotic translation initiation factor 4E binding protein 3): (cell type enhanced, 36.1 nCPM)
- GLYAT (glycine-N-acyltransferase): (cell type enhanced, 142.1 nCPM)
- PGR (progesterone receptor): (cell type enhanced, 184.4 nCPM)
- GBA3: (cell type enhanced, 57.5 nCPM)
- CLU: (cell type enhanced, 6925.0 nCPM)
- GPR137B: (cell type enhanced, 184.4 nCPM)
- LGALS2: (cell type enhanced, 336.7 nCPM)
- ADIRF: (cell type enhanced, 2189.3 nCPM)
- GNRH2: (cell type enhanced, 1.5 nCPM)
- RTP4: (cell type enhanced, 31.2 nCPM)
- SERPINH1: (cell type enhanced, 307.1 nCPM)
- PROB1: (cell type enhanced, 5.8 nCPM)
- ARHGAP8: (cell type enhanced, 10.9 nCPM)
- VIL1 (villin 1): (cell type enhanced, 62.3 nCPM)
- OBP2B (odorant binding protein 2B): (cell type enhanced, 3.8 nCPM)
- CDK2AP2: (cell type enhanced, 256.3 nCPM)
- SCD5: (cell type enhanced, 428.1 nCPM)
- ENSG00000285330: (cell type enhanced, 4.8 nCPM)
- KCTD14: (cell type enhanced, 21.4 nCPM)
- LIX1: (cell type enhanced, 53.1 nCPM)
- RPL17: (cell type enhanced, 660.0 nCPM)
- RETREG1: (cell type enhanced, 436.9 nCPM)
- TPRKB: (cell type enhanced, 205.4 nCPM)
- CDH6: (cell type enhanced, 102.8 nCPM)
- TMEM176A: (cell type enhanced, 461.6 nCPM)
- PRR5-ARHGAP8: (cell type enhanced, 13.5 nCPM)
- RAPSN: (cell type enhanced, 7.7 nCPM)
- IGFBP4: (cell type enhanced, 391.0 nCPM)
- DNAJA4: (cell type enhanced, 494.8 nCPM)
- BEND7: (cell type enhanced, 230.9 nCPM)
- ZNF660: (cell type enhanced, 1.2 nCPM)
- NYNRIN: (cell type enhanced, 28.7 nCPM)
- DHRS12: (cell type enhanced, 19.1 nCPM)
- F2RL1: (cell type enhanced, 62.7 nCPM)
